# tissue

Organism: Mus musculus
Source: Alliance of Genome Resources curated wild-type expression
Aspect: anatomical structure
Further genes annotated only to more specific terms: 8630

Genes expressed here (1):
- Hspg2 (perlecan (heparan sulfate proteoglycan 2)): (TS23, immunohistochemistry) PMID:10352025; (TS21, immunohistochemistry) PMID:10352025; 1 more

Identifier: EMAPA:35868
Parent terms: part of mouse
Child terms with annotated genes: mesenchyme (4503); muscle tissue (1511); epithelium (5537); bone tissue (33); connective tissue (2614)
